# HP_MYOCARDITIS

Organism: Homo sapiens
Source: MSigDB 2026.2.Hs, Human Phenotype Ontology

Myocarditis. Inflammation of the myocardium. [https://orcid.org/0000-0002-0736-9199, PMID:21304213, PMID:22185868, PMID:22361396]

Members (43):
- SDHAF2 (succinate dehydrogenase complex assembly factor 2)
- FAS (Fas cell surface death receptor)
- IL12A (interleukin 12A)
- RET (ret proto-oncogene)
- MAX (MYC associated transcriptional regulator X)
- SDHC (succinate dehydrogenase complex subunit C)
- TMEM127 (transmembrane protein 127)
- CALM1 (calmodulin 1)
- MDH2 (malate dehydrogenase 2)
- CCR1 (C-C motif chemokine receptor 1)
- GPX4 (glutathione peroxidase 4)
- KLRC4 (killer cell lectin like receptor C4)
- STAT4 (signal transducer and activator of transcription 4)
- NF1 (neurofibromin 1)
- SDHB (succinate dehydrogenase complex iron sulfur subunit B)
- SDHA (succinate dehydrogenase complex flavoprotein subunit A)
- FH (fumarate hydratase)
- SDHD (succinate dehydrogenase complex subunit D)
- KIF1B (kinesin family member 1B)
- VHL (von Hippel-Lindau tumor suppressor)
- ERAP1 (endoplasmic reticulum aminopeptidase 1)
- IL23R (interleukin 23 receptor)
- C4A (complement C4A (Chido/Rodgers blood group))
- MEFV (MEFV innate immunity regulator, pyrin)
- TLR4 (toll like receptor 4)
- EPAS1 (endothelial PAS domain protein 1)
- UBAC2 (UBA domain containing 2)
- DLST (dihydrolipoamide S-succinyltransferase)
- NAXD (NAD(P)HX dehydratase)
- IRF4 (interferon regulatory factor 4)
- IFNGR1 (interferon gamma receptor 1)
- POPDC2 (popeye domain cAMP effector 2)
- PPA2 (inorganic pyrophosphatase 2)
- NRAP (nebulin related anchoring protein)
- DNMT3A (DNA methyltransferase 3 alpha)
- IL10 (interleukin 10)
- DOT1L (DOT1 like histone lysine methyltransferase)
- CCND1 (cyclin D1)
- SLC2A10 (solute carrier family 2 member 10)
- SLC25A11 (solute carrier family 25 member 11)
- IL12A-AS1 (IL12A antisense RNA 1)
- HLA-B (major histocompatibility complex, class I, B)
- CD4 (CD4 molecule)

Exact source: HP:0012819
